Organism: Homo sapiens
Source: Harmonizome dataset Guide to Pharmacology Protein Ligands of Receptors
Set type: ligand (protein)
Association: receptor-ligand (protein) associations by expert curation
Measurement: association by literature curation

Genes (1):
PRLR

Gene list: PRL
prolactin. This gene encodes the anterior pituitary hormone prolactin. This secreted hormone is a growth regulator for many tissues, including cells of the immune system. It may also play a role in cell survival by suppressing apoptosis, and it is essential for lactation. Alternative splicing results in multiple transcript variants that encode the same protein. [provided by RefSeq, Aug 2011] (NCBI Entrez Gene Database, 5617)
Link: http://www.guidetopharmacology.org/GRAC/LigandDisplayForward?ligandId=5617
